# PMC5121332-ncomms13396-s5.xlsx-D14 Up-Lmo2 bound-Unnamed 6

Organism: Homo sapiens
Source: Enrichr library Rummagene signatures
Set type: gene sets mined from supplementary tables of open-access papers
Resource: https://rummagene.com/

Labelled up (40):
PLPP3, TIMP3, FBLN1, JAZF1, LUM, SLIT3, STARD5, BMP4, ECRG4, NCALD, NFIB, SMAD5, ADAMTS2, LGR5, GAB1, PDGFRA, VAMP4, SRPX, MID1, FMOD, MYLK, PMP22, PRELP, SEMA5A, EHBP1,
COL3A1, ADAM23, LAMC1, COL12A1, ARRDC3, AUTS2, PTN, COL8A2, KLF2, COL15A1, COL1A2, WNT5A, CRTAP, PODN, IGF1

Study: PMC5121332
